GO term: nicotinamide metabolic process
Species: Candida albicans SC5314
Database: Gene Ontology annotations
Description: The chemical reactions and pathways involving nicotinamide, pyridine-3-carboxamide, the amide of nicotinic acid. It is a member of the B complex of vitamins and occurs widely in living organisms.
Identifier: GO:0006769
Synonyms: nicotinamide metabolism
Parent terms: is a alkaloid metabolic process; is a pyridine-containing compound metabolic process
Aspect: biological process
Evidence codes: IBA biological aspect of ancestor; IMP mutant phenotype

Genes annotated directly (1):
- PNC1 (nicotinamidase): acts upstream of or within, IMP PMID:33155404 | involved in, IBA
